# pkm2

Organism: Homo sapiens
Source: Harmonizome dataset GeneRIF Biological Term Annotations
Set type: biological term
Association: gene-biological term associations from literature-supported statements describing functions of genes
Measurement: association by literature curation

Genes (34):
KDM8 MIR128-2 BCL2L1 HK2 EGFR RPS6KB1 HSPA5 ESR1 MIR326 DAPK1 PTPN1 PML EGLN3 ALK MYC PRKCE PGK1 HNRNPA2B1 NPM1 PDK3 PIM2 CTNNB1 SNAI1 PKLR PANK4
PDK1 HIF1A MUC1 PKM PGAM1 FGFR1 HSPD1 PPARG HNRNPA1
